microRNA set: CAUUUGU
Species: Mus musculus
Database: miEAA, miRBase Seed family mature

microRNAs (1):
mmu-miR-6377
